# regulation of defense response to bacterium (GO:1900424)

Organism: Mus musculus
Source: miEAA, GO Annotations indirect mature

microRNAs (26):
- mmu-let-7b-5p
- mmu-miR-128-3p
- mmu-miR-129-5p
- mmu-miR-149-5p
- mmu-miR-17-5p
- mmu-miR-181a-5p
- mmu-miR-1897-5p
- mmu-miR-1971
- mmu-miR-1981-5p
- mmu-miR-19b-3p
- mmu-miR-223-3p
- mmu-miR-3092-3p
- mmu-miR-3110-5p
- mmu-miR-324-3p
- mmu-miR-335-3p
- mmu-miR-34a-5p
- mmu-miR-34b-5p
- mmu-miR-425-5p
- mmu-miR-5101
- mmu-miR-5125
- mmu-miR-541-5p
- mmu-miR-692
- mmu-miR-696
- mmu-miR-758-3p
- mmu-miR-7b-5p
- mmu-miR-9-5p
